GO term: retinoic acid receptor signaling pathway
Species: Xenopus tropicalis
Database: Gene Ontology annotations
Description: A nuclear receptor-mediated signaling pathway initiated by a retinoic acid binding to an intracellular receptor of the nuclear receptor protein family, and ending with regulation of a downstream cellular process, e.g. transcription.
Identifier: GO:0048384
Synonyms: nuclear receptor-mediated retinoic acid signaling pathway; RAR signaling pathway; retinoic acid receptor signalling pathway
Parent terms: is a hormone-mediated signaling pathway; is a nuclear receptor-mediated signaling pathway
Aspect: biological process
Evidence codes: IBA biological aspect of ancestor; IEA electronic annotation

Genes annotated directly (3):
- rarg (retinoic acid receptor gamma): acts upstream of or within, IEA
- rarb (retinoic acid receptor beta): acts upstream of or within, IEA
- rara (retinoic acid receptor alpha): acts upstream of or within, IEA

Genes annotated directly: involved in, IBA (5):
- thra (thyroid hormone receptor alpha)
- rxrg (retinoid X receptor gamma)
- rxra (retinoid X receptor alpha)
- rxrb (retinoid X receptor beta)
- thrb (thyroid hormone receptor, beta)
